# KBTBD2

Organism: Homo sapiens
Source: miEAA, miRTarBase mature

microRNAs (26):
hsa-miR-155-5p hsa-miR-302d-3p hsa-miR-183-3p hsa-miR-520c-3p hsa-miR-520e-3p hsa-miR-302c-3p hsa-miR-142-3p hsa-miR-143-5p hsa-miR-519a-3p hsa-miR-373-3p hsa-miR-130b-3p hsa-miR-122b-5p hsa-miR-6757-3p hsa-miR-372-3p hsa-miR-520b-3p hsa-miR-302b-3p hsa-miR-302e hsa-miR-520a-3p hsa-miR-4452 hsa-miR-519b-3p hsa-miR-519c-3p hsa-miR-218-5p hsa-miR-4255 hsa-miR-520d-3p hsa-miR-302a-3p
hsa-miR-151a-3p
